Organism: Homo sapiens
Source: LncTarD

Positively regulated targets (20):
- SNHG7 (small nucleolar RNA host gene 7): Breast cancer, glycolysis(+); PMID 31897328
- KIMAT1: Lung cancer, transcriptional regulation, tumorigenesis(+); PMID 33795683
- SNHG11 (small nucleolar RNA host gene 11): Colorectal cancer, transcriptional regulation, cell proliferation(+); PMID 32439170
- MINCR (MYC-induced long non-coding RNA): Burkitt lymphoma, transcriptional regulation, cell cycle(+); PMID 26351698
- XLOC_006390: Pancreatic cancer, metabolic process(+); PMID 31734356
- LINC00319 (long independently transcribed non-coding RNA 319): Acute myeloid leukemia, transcriptional regulation, cell growth(+); PMID 30587342
- PVT1 (Pvt1 oncogene): Hepatocellular carcinoma, transcriptional regulation, cell proliferation(+);cell invasion(+); Cervical cancer, transcriptional regulation, cell proliferation(+);cell viability(+); PMID 31677796, 31943014
- CCAT1 (colon cancer associated transcript 1): Colon cancer, transcriptional regulation, cell proliferation(+);cell invasion(+); Gastric cancer, transcriptional regulation, cell proliferation(+);cell migration(+); PMID 25185650, 23143645
- MALAT1 (metastasis associated lung adenocarcinoma transcript 1): Peripheral primitive neuroectodermal tumor, transcriptional regulation, cell proliferation(+); Covid-19, cell proliferation(+);; PMID 28336564, 34940755
- SNHG12 (small nucleolar RNA host gene 12): Triple-receptor negative breast cancer, transcriptional regulation, cell proliferation(+);apoptosis process(-);cell migration(+); Cervical squamous cell carcinoma, transcriptional regulation, cell proliferation(+);apoptosis process(-);tumor growth(+);; PMID 28337281, 31943193
- DANCR (differentiation antagonizing non-protein coding RNA): Ovarian cancer, transcriptional regulation, cell proliferation(+); PMID 29180471
- HOTAIR (HOX transcript antisense RNA): Gallbladder cancer, transcriptional regulation, oncogenic role(+); PMID 24953832, 25491133
- SENEBLOC: Senescence, transcriptional regulation, cell growth(+); PMID 32030426
- HOXC-AS1 (HOXC cluster antisense RNA 1): Gastric cancer, interact with protein, cell growth(+);cell metastasis(+); PMID 31870402
- CASC11 (cancer susceptibility 11): Colorectal cancer, histone modification, cell growth(+);cell metastasis(+);WNT/beta-catenin signaling pathway(+); PMID 27012187
- H19 (H19 imprinted maternally expressed transcript): Non-small cell lung cancer, transcriptional regulation, cell proliferation(+);prognosis(-);cell cycle(+); Gastric cancer, cell proliferation(+);prognosis(-); PMID 26482621, 26722426, 24671855
- C20orf204 (chromosome 20 open reading frame 204): Hepatocellular carcinoma, transcriptional regulation, cell cycle(+);cell survival(+); PMID 28869604
- EMSLR (E2F1 mRNA stabilizing lncRNA): Cancer, interact with protein, tumorigenesis(+);cell cycle(+); PMID 31262817
- SNHG16 (small nucleolar RNA host gene 16): Oral squamous cell carcinoma, cell proliferation(+);cell migration(+);cell invasion(+);apoptosis process(-);epithelial to mesenchymal transition(+); Oral squamous cell carcinoma, cancer progression(+);cell proliferation(+);cell migration(+);cell invasion(+);epithelial to mesenchymal transition(+); PMID 30607006
- FIRRE (firre intergenic repeating RNA element): Diffuse large b-cell lymphoma, interact with protein, WNT/beta-catenin signaling pathway(+);cell growth(+); PMID 30739786

Negatively regulated targets (6):
- FGF13-AS1 (FGF13 antisense RNA 1): Breast cancer, transcriptional regulation, cell stemness(-);glycolysis(-); PMID 30771425
- TINCR (TINCR ubiquitin domain containing): Colorectal cancer, transcriptional regulation, cell proliferation(-);cell metastasis(-); PMID 27009809
- NEAT1 (nuclear paraspeckle assembly transcript 1): Diffuse large b-cell lymphoma, transcriptional regulation, cell proliferation(+);apoptosis process(-);tumorigenesis(+); PMID 32206038
- GATA2-AS1 (GATA2 antisense RNA 1): Non-small cell lung cancer, transcriptional regulation, cell growth(-); PMID 31607132
- RHPN1-AS1 (RHPN1 antisense RNA 1): Breast cancer, sponge, cell proliferation(+); PMID 31089812
- PAX8<U+2011>AS1:28: Papillary thyroid carcinoma, tumorigenesis(+); PMID 30720110

Regulator (lncRNA or gene): MYC (MYC proto-oncogene, bHLH transcription factor)
